# SF767

Organism: Homo sapiens
Source: Harmonizome dataset CCLE Cell Line Gene CNV Profiles
Set type: cell line
Association: gene-cell line associations by copy number variation of gene across cell lines
Measurement: copy number variation by microarray

Human glioblastoma cell line. (BRENDA Tissue and Enzyme Source Ontology, BTO_0001557)

High copy number (587):
ANXA2P3, ZNF43, VPS26A, SRGN, MOB3B, KIFBP, DDX21, CCAR1, SNORD98, DDX50, TET1, HERC4, SIRT1, HNRNPH3, PBLD, ATOH7, RUFY2, DNA2, DNAJC12, SLC25A16, MYPN, TSPAN14, ZNF208, STOX1, DYDC2,
DYDC1, MAT1A, PRXL2A, SH2D4B, ZNF257, SUPV3L1, HK1, TACR2, HKDC1, PCBD1, SGPL1, SLC29A3, PRF1, UNC5B-AS1, UNC5B, DNAJB12, PSAP, ANAPC16, VSIR, CHST3, SPOCK2, C10orf105, PALD1, NODAL, LRRC20,
EIF4EBP2, NPFFR1, NEUROG3, FAM241B, PLAC9, TMEM254, TMEM254-AS1, ANXA11, TSPAN15, MIR4676, SFTPA2, COL13A1, AIFM2, TYSND1, SAR1A, PPA1, SLC12A2-DT, SLC12A2, MACROH2A2, TBATA, DDIT4, MICU1, CDH23, ANXA7, DNAJC9-AS1,
CFAP70, MRPS16, DNAJC9, PLA2G12B, OIT3, MSS51, NUDT13, ASCC1, ECD, FAM149B1, PPP3CB, P4HA1, NUTM2A, MBL1P, SFTPD, LOC100288974, LOC642361, LINC00857, FLNB, SLMAP, MCU, EGR2, ADO, JMJD1C-AS1, MIR1296,
AP3M1, ZNF365, KCNMA1, AGAP5, SYNPO2L, MYOZ1, USP54, POFUT4, SEC24C, BMS1P4, CHCHD1, GLUD1P3, ZSWIM8-AS1, ZSWIM8, NDST2, LRRTM3, REEP3, NRBF2, PLAU, C10orf55, VCL, NRG3, ZNF503-AS2, ZNF503, ZNF503-AS1,
BEND3P3, CAMK2G, ZMIZ1, ZMIZ1-AS1, PPIF, ZCCHC24, RPS24, DLG5, LINC00856, POLR3A, DLG5-AS1, JMJD1C, CALN1, VDAC2, COMTD1, SFTPA1, KAT6B, SAMD8, DUSP29, DUSP13B, EIF5AL1, LINC00882, CCDC54, ADK, TMEM252,
PRKACG, PABIR1, FXN, CTNNA3, GTPBP8, MIR204, DUBR, RMP64, SPICE1, MIR4446, SIDT1, CFAP44-AS1, CFAP44, CIP2A, NECTIN3-AS1, NECTIN3, SMC5-DT, ZBED2, CFAP95-DT, CD96, CFAP95, PLCXD2, PTAR1, C3orf52, MIR567,
GCSAM, BANCR, SLC9C1, TAGLN3, CEMIP2, ABHD10, TMPRSS7, PHLDB2, C9orf57, GDA, MAMDC2-AS1, PGM5-AS1, HHLA2, MYH15, RETNLB, TRAT1, NAA50, USF3, LINC00635, CD200R1L, CD200R1, BTLA, KLF9, SLC35A5, SMC5,
ADAMTS14, DZIP3, IFT57, MAMDC2, CD200, ENTREP1, ABHD17B, BOC, C9orf85, ZFAND5, LINC01205, DPPA4, ATP6V1A, ZDHHC23, GUCA1C, CCDC191, LINC00636, CCDC80, ATG3, PGM5, BBX, CD47, TRPM3, TMC1, ALMS1,
NIN, LINC00488, C3orf85, DPPA2, ALDH1A1, GRAMD1C, MIR548AU, NMRK1, OSTF1, CARNMT1, C9orf40, RORB, TRPM6, MECOM, PIP5K1B, FAM178B, FLJ20518, ANXA1, AUTS2, RASEF, RPSAP9, RFK, C9orf153, MORC1, TLE4,
ISCA1, TUT7, PDCL3P4, FOXB2, UBQLN1, IDNK, CEP97, TLE1, NXPE3, PSAT1, VPS13A-AS1, NUTM2G, GCNT1, TGFBR1, ALCAM, SEC61B, ALG2, FAHD2B, COL15A1, PCA3, ANP32B, VPS13A, PRUNE2, AGTPBP1, NFKBIZ,
LOC152225, RNF20, PPP3R2, ZNF462, LOC440173, LINC02872, LOC100506834, LOC494127, GAS1, SPATA31D1, SPATA31D3, SPATA31D5P, SPATA31D4, TDRD7, TMOD1, GNA14, LOC286359, TMEM38B, GALNT12, CBLB, TRMO, HEMGN, TRIM14, NANS, CTSL3P,
FOXE1, CTSL, PGAP4, NCBP1, XPA, GOLM1, DAPK1, ZNF510, QNG1, RMI1, MIR7-1, HNRNPK, SLC71A3P, GRIN3A, ZPLD1, GKAP1, LOC441454, ANKS6, C9orf152, FRMD3, CAVIN4, TMEFF1, TSTD2, CTSV, PALM2AKAP2,
GAS2L1P2, CCDC180, TAL2, FKTN, LINC01501, DIRAS2, MSANTD3, ZNF189, BAAT, MRPL50, ALDOB, SMC2, SLC28A3, SPIN1, RAD23B, NAA35, PCSK5, CTSLP8, LOC392364, SPATA31E1, LOC389765, KLF4, MIR4290, LOC286370, S1PR3,
NXNL2, MIR4289, LOC286238, HABP4, STX17, ERP44, ZNF782, LOC100132781, TBC1D2, IER5L, CORO2A, MSANTD3-TMEFF1, SH3GLB2, LOC100499484, SUGT1P4-STRA6LP-CCDC180, MIR32, ABITRAM, TEX10, CRAT, MIGA2, DOLPP1, PTPA, SPATA31C2, CTNNAL1, C9orf50,
NTMT1, ASB6, CKS2, SECISBP2, CEP78, MIR3153, OR13C8, CDK20, SHC3, BRINP1, NFIL3, OR13C4, STX17-AS1, MIR3910-1, MIR3910-2, OR13C3, OR13F1, PLPPR1, IARS1, LOC441455, PRXL2C, PTPN3, LOC100129316, CDC14B, UNQ6494,
OR13D1, ZNF367, LOC286367, OR13C9, NIPSNAP3A, NIPSNAP3B, LINC00475, LOC100128076, NCKAP5, AUH, SPTLC1, MIR3651, SNORA84, ACTL7A, ACTL7B, LINC00963, LOC158434, NTRK2, ELP1, NOL8, FSD1L, SLC35D2, FRRS1L, TMEM245, C9orf78,
DOLK, TOR1B, TOR1A, FNBP1, HSD17B3, NUP188, GADD45G, TXN, OMD, LINC02913, CYLC2, HEXA, RAB14, C5, SEMA4D, EPB41L4B, NCS1, LINC00092, LOC100272217, PTGES, ASS1, GABBR2, TLR4, LOC100507346, GPR107,
PRRX2, LOC158435, TJP2, MIR147A, ZER1, ZDHHC12, LOC100506100, PHYHD1, SPOUT1, LRRC8A, ENDOG, TBC1D13, MIR4670, STOM, GSN, SET, PKN3, CNTRL, FBXW2, LOC100288842, PSMD5, CELF6, SNORA70C, CUTALP, PHF19,
PKM, PARP6, TRIM32, LOC100128361, ANKRD19P, BICD2, IPPK, KIF27, ERCC6L2-AS1, EXOSC2, ATP6V1G1, PRDM12, WHRN, DYNC2I2, SPTAN1, ROR2, GLE1, GRAMD2A, OR1L4, TRAF1, OR1B1, OR1L3, OR1Q1, INVS, MEGF9,
PTGS1, CDK5RAP2, MRRF, GGTA1P, ZNF484, KYAT1, WNK2, NR4A3, SLC31A2, FGD3, FKBP15, ODF2, KIF12, AMBP, NINJ1, SUSD3, ZNF618, CARD19, OR1L1, SLC27A4, ASPN, ABCA1, TMEM268, ERCC6L2, OR1J1,
OR1L8, OR1J4, OR1J2, OR1N1, OR1N2, FUBP3, FAM120AOS, ST6GALNAC6, AK1, MIR4672, FOXD4L5, OGN, ASTN2-AS1, AKNA, RALGDS, GBGT1, OBP2B, GTF3C5, MIR4291, MIR455, ABO, GFI1B, TSC1, FAM120A2P, OR1K1,
OR5C1, OR1L6, CRB2, MIR601, TXNDC8, LHX6, RBM18, DAB2IP, LINC00474, SNORA65, RPL12, LHX2, SURF4, SNORD24, SURF2, SURF1, STKLD1, REXO4, SNORD36B, SNORD36C, ADAMTS13, SNORD36A, MED22, RPL7A, GTF3C4,
TNFSF8, PIP5KL1, POLE3, ALAD, HDHD3, ST6GALNAC4, PRPF4, RNF183, BSPRY, RGS3, C9orf43, ORM2

Low copy number (241):
FBXL19-AS1, BCL7C, MIR762, CTF1, STX1B, HSD3B7, ORAI3, MIR4519, SETD1A, FBXL19, STX4, CLUHP3, AHSP, YBX3P1, COX6A2, ZNF843, ITGAD, ITGAX, PYDC1, BCKDK, PYCARD, FUS, PRSS8, PRSS36, KAT8,
TRIM72, ARMC5, SLC5A2, TGFB1I1, ZNF747, ZNF48, MIR4518, CD2BP2, DCTPP1, ZNF771, SEPHS2, MYL11, TBC1D10B, SEPTIN1, ZNF764, ZNF785, ZNF688, ZNF689, ZNF629, SRCAP, LOC100862671, LOC730183, FBRS, SNORA30, PHKG2,
CFAP119, RNF40, CERS3, HDAC9, ZNF668, ZNF646, THBS4, ZNF267, KRABD5, ITGAM, VKORC1, PRSS53, RUSF1, ARMCX5-GPRASP2, GPRASP1, ARMCX5, FCGR1A, PRR14, KCTD13, TMEM219, ASPHD1, SEZ6L2, QPRT, CDIPT, MVP,
PAGR1, CDIPTOSP, PPP4C, TBX6, YPEL3, PRRT2, ZG16, KIF22, C16orf54, SPN, MAZ, GDPD3, MAPK3, TLCD3B, ALDOA, FIMP1, TUFM, ATXN2L, MIR4721, ATP2A1, LOC100289092, SH2B1, LAT, SPNS1, RABEP2,
CORO1A, MIR4517, NFATC2IP, CD19, LOC613037, ITGAL, ZNF768, DUSP22, HIRIP3, MTX3, TMEM161B, SMG1P5, SLC7A5P1, RRN3P2, ANKRD30B, PRPS1L1, AHR, SULT1A2, SGF29, NUPR1, SBK1, CLN3, IL27, APOBR, GTF3C1,
WAPL, MIR346, XPO6, SETMAR, DOC2A, INO80E, LINC00858, GHITM, GPR15LG, LRIT2, LRIT1, CDHR1, PRR16, SLIT2, AGR2, ANKMY2, SOSTDC1, AGR3, BCO2, TAOK2, SERINC5, CCSER2, OPN4, RGR, GLUD1,
FAM25A, DOCK7, TGFBR2, GRID1-AS1, TUBB2B, LINC01011, TUBB2A, LOC100507194, BPHL, NQO2, HTATSF1P2, RIPK1, SNCG, MMRN2, ADIRF, MEOX2, LRRC72, MIR4645, SERPINB9P1, SERPINB9, SERPINB6, SNX13, SERPINB1, AGAP11, CUBN,
SULT1A1, KATNIP, SHB, WASHC2A, WRNIP1, BMPR1A, LINC01600, TSPAN13, BZW2, ETV1, CRPPA-AS1, PXDC1, IRF4, FOXC1, SNX29P2, HUS1B, LRRC4C, SLX1B, LOC606724, SLX1A-SULT1A3, SLX1A, BOLA2B, SLX1B-SULT1A4, BOLA2, SULT1A3,
SULT1A4, LOC388242, LOC613038, FOXQ1, FOXF2, LDB3, SMG1P2, PCDHA11, LOC645166, GMDS-DT, FRMPD2B, EXOC2, KCNG2, SHLD2, CRPPA, PCDHA10, MIR4678, DGKB, AGAP1, PCDHA9, PCDHA8, PCDHA6, PCDHA7, PCDHA3, PCDHA5,
PCDHA2, PCDHA4, PCDHA1, SRGAP2B, MINPP1, FGF7P6, PSMG4, TP53TG3D, SLC22A23, MYLK4, LIPJ, ADGRD1, LOC285768, RNLS, PAPSS2, KLLN
